Disease: Distal deletion 1q syndrome
Species: Homo sapiens
Database: Orphanet rare diseases and associated genes
Description: A rare chromosomal anomaly characterized by an intellectual deficiency, progressive microcephaly, seizures, growth delay, distinct facial dysmorphic features and various midline defects including cardiac, corpus callosum, gastro-oesophageal and urogenital anomalies.
Identifier: ORPHA:36367
Parent terms: is a Partial deletion of the long arm of chromosome 1 syndrome; is a Multiple congenital anomalies/dysmorphic syndrome-intellectual disability; is a Genetic multiple congenital anomalies/dysmorphic syndrome-intellectual disability

Associated genes (1):
- ZBTB18 (zinc finger and BTB domain containing 18): role in the phenotype, PMID:28283832 PMID:24193349
